# positive regulation of protein deubiquitination

Organism: Rattus norvegicus
Source: Gene Ontology annotations
Aspect: biological process
Evidence codes: IEA electronic annotation; ISO sequence orthology; ISS sequence or structural similarity

Any process that activates or increases the frequency, rate or extent of protein deubiquitination.

Genes annotated directly (4):
- Tnip1 (TNFAIP3 interacting protein 1): involved in, ISO
- Tank (TRAF family member-associated NFKB activator): involved in, ISO
- Zc3h12a (zinc finger CCCH type containing 12A): involved in, ISS; IEA; ISO
- Fam170a (family with sequence similarity 170, member A): involved in, IEA; ISO

Further genes annotated to more specific terms (2):
- Vcp (valosin-containing protein)
- Nop53 (NOP53 ribosome biogenesis factor)

Identifier: GO:1903003
Synonyms: positive regulation of deubiquitination; positive regulation of protein deubiquitinylation; positive regulation of protein deubiquitylation; up regulation of deubiquitination; up regulation of protein deubiquitination; up regulation of protein deubiquitinylation
Parent terms: is a regulation of protein deubiquitination; is a positive regulation of protein modification by small protein conjugation or removal
Regulates: positively regulates protein deubiquitination
Child terms with annotated genes: positive regulation of protein K63-linked deubiquitination (2)
